resistance to chemicals: decreased (cantharidin)
Saccharomyces cerevisiae S288C, Saccharomyces Genome Database phenotype annotations

Parent terms: is a resistance to chemicals: decreased

Genes whose perturbation gives this phenotype (23):
- SLT2 (mitogen-activated serine/threonine-protein kinase SLT2): reduction of function, systematic mutation set PMID:34663920
- PDR5 (ATP-binding cassette multidrug transporter PDR5): null, classical genetics, hypersensitive PMID:33770579
- CHL1 (DNA helicase): reduction of function, systematic mutation set PMID:34663920
- SNF1 (AMP-activated serine/threonine-protein kinase catalytic subunit SNF1): reduction of function, systematic mutation set PMID:34663920
- EFT2 (elongation factor 2): reduction of function, systematic mutation set PMID:34663920
- PDR1 (drug-responsive transcription factor PDR1): null, classical genetics, significant increase in sensitivity; pdr1 pdr3, and pdr1 pdr5 double null mutants are hypersensitive PMID:33770579
- NSG1 (Nsg1p): reduction of function, systematic mutation set PMID:34663920
- CYC8 (transcription regulator CYC8): null, homozygous diploid, hypersensitive to cantharidin, a compound that affects GPI-anchored protein sorting including floccu PMID:38648231
- SIT4 (type 2A-related serine/threonine-protein phosphatase SIT4): reduction of function, systematic mutation set PMID:34663920
- SKY1 (serine/threonine protein kinase SKY1): reduction of function, systematic mutation set PMID:34663920
- PSD1 (phosphatidylserine decarboxylase 1): overexpression, classical genetics, hypersensitive PMID:33999504
- VPS74 (Vps74p): reduction of function, systematic mutation set PMID:34663920
- TUP1 (chromatin-silencing transcriptional regulator TUP1): null, homozygous diploid, hypersensitive to cantharidin, a compound that affects GPI-anchored protein sorting including floccu PMID:38648231
- RPC53 (DNA-directed RNA polymerase III subunit C53): reduction of function, systematic mutation set PMID:34663920
- SWI3 (Swi3p): reduction of function, systematic mutation set PMID:34663920
- PHO23 (Pho23p): reduction of function, systematic mutation set PMID:34663920
- MSL5 (mRNA splicing protein MSL5): reduction of function, systematic mutation set PMID:34663920
- TDA1 (protein kinase TDA1): reduction of function, systematic mutation set PMID:34663920
- ECM22 (Ecm22p): reduction of function, systematic mutation set PMID:34663920
- CRG1 (S-adenosylmethionine-dependent methyltransferase): null, heterozygous diploid PMID:18622389; null, homozygous diploid PMID:18622389; reduction of function, classical genetics PMID:30830767
- BIM1 (microtubule-binding protein BIM1): reduction of function, systematic mutation set PMID:34663920
- CHD1 (chromatin-remodeling ATPase CHD1): reduction of function, systematic mutation set PMID:34663920
- SQS1 (Sqs1p): reduction of function, systematic mutation set PMID:34663920
